# establishment of mitotic spindle orientation

Organism: Rattus norvegicus
Source: Gene Ontology annotations
Aspect: biological process
Evidence codes: IBA biological aspect of ancestor; IEA electronic annotation; ISO sequence orthology; ISS sequence or structural similarity

A cell cycle process that sets the alignment of mitotic spindle relative to other cellular structures.

Genes annotated directly (9):
- Numa1 (nuclear mitotic apparatus protein 1): involved in, IBA; IEA; ISO
- Nsfl1c (NSFL1 cofactor): involved in, IBA; ISO
- Ndel1 (nudE neurodevelopment protein 1-like 1): involved in, IBA
- Dctn1 (dynactin subunit 1): involved in, ISS; IBA; ISO
- Spdl1 (spindle apparatus coiled-coil protein 1): involved in, ISS; IBA; IEA; ISO
- Ubxn2b (UBX domain protein 2B): involved in, IBA; IEA; ISO
- Nde1 (nudE neurodevelopment protein 1): involved in, IBA; IEA; ISO
- Cdk5rap2 (CDK5 regulatory subunit associated protein 2): involved in, ISS; IBA; IEA; ISO
- Gpsm1 (G-protein signaling modulator 1): involved in, IBA

Genes annotated directly: involved in, ISO (9):
Arhgef2, Bccip, Ccdc66, Cenpa, Gja1, Gpsm2, Hdac3, Htt, Itgb1

Genes annotated directly: involved in, IEA; ISO (7):
Enkd1, Misp, Ndc80, Pafah1b1, Pkhd1, Sapcd2, Zw10

Genes annotated directly: acts upstream of or within, ISO (5):
- Spry2 (sprouty RTK signaling antagonist 2)
- Pax6 (paired box 6)
- Mcph1 (microcephalin 1)
- Fgf10 (fibroblast growth factor 10)
- Spry1 (sprouty RTK signaling antagonist 1)

Genes annotated directly: involved in, ISS; ISO (4):
Dynlt1, Inppl1, Kat5, Mapre1

Identifier: GO:0000132
Synonyms: establishment of spindle orientation involved in mitotic cell cycle; mitotic spindle orientation; orienting of mitotic spindle
Parent terms: is a establishment of mitotic spindle localization; is a establishment of spindle orientation
